Gene list: NCI-H1836
Species: Homo sapiens
Database: Harmonizome dataset COSMIC Cell Line Gene CNV Profiles
Description: disease: carcinoma; classic small cell lung cancer (Cell Line Ontology, CLO_0008022)
Set type: cell line
Association: gene-cell line associations by copy number variation of gene across cell lines
Measurement: copy number variation by microarray

High copy number (42):
CDCA8, AIRIM, EPHA10, KCNQ4, SLFNL1, CTPS1, MACF1, SLFNL1-AS1, TPX2, NFYC, CITED4, SCMH1, DEFB124, DEFB121, COX4I2, HM13-AS1, ID1, MIR3193, SNORA55, DEFB119, REM1, PABPC4, HM13, LINC00028, DEFB116,
DEFB115, DEFB118, BCL2L1, DEFB123, DEFB122, PPIEL, HEYL, NT5C1A, PPT1, BMP8A, CAP1, HPCAL4, MFSD2A, PPIE, OXCT2, BMP8B, TRIT1

Low copy number (6):
CSNK1A1 TP73 REREP3 LPAR6 FAM86DP RB1
